# ZNF862

Organism: Homo sapiens
Source: miEAA, miRTarBase mature

microRNAs (2):
- hsa-miR-335-5p
- hsa-miR-26b-5p
